Organism: Homo sapiens
Source: miEAA, miRPathDB GO Biological process mature

microRNAs (1):
- hsa-miR-96-5p

microRNA set: plasma membrane to endosome transport
